Organism: Homo sapiens
Source: Alliance of Genome Resources disease annotations
Evidence codes: IAGP association of genotype and phenotype

Associated genes (1):
- EIF2AK4 (eukaryotic translation initiation factor 2 alpha kinase 4): implicated, IAGP

Disease: pulmonary venoocclusive disease 2
A pulmonary venoocclusive disease that has material basis in homozygous or compound heterozygous mutation in the EIF2AK4 gene on chromosome 15q15 and that is characterized histologically by widespread fibrous intimal proliferation of septal veins and preseptal venules, and is frequently associated with pulmonary capillary dilatation and proliferation.
Identifier: DOID:0081269
Synonyms: EIF2AK4-RELATED CONDITION; EIF2AK4-RELATED DISORDERS; Familial Pulmonary Capillary Hemangiomatosis; Pulmonary Venoocclusive Disease 2, Autosomal Recessive; PVOD2
Parent terms: is a autosomal recessive disease; is a capillary hemangioma; is a pulmonary venoocclusive disease; is a Lung Neoplasms
